# Linear scleroderma (subtype)

Organism: Homo sapiens
Source: Enrichr library Rare Diseases AutoRIF ARCHS4 Predictions
Set type: genes associated with a disease
Resource: https://amp.pharm.mssm.edu/geneshot/

Genes (200):
USF2, CYTH4, SMAP2, PTPN6, ARAP1, TMEM127, SBNO2, WIPF1, HCK, ZYX, LITAF, MPEG1, TLR2, GNAI2, STAB1, CCR5, FCGRT, ARHGEF2, NLRC5, APOBR, PARP10, FCGR2C, UBA7, MYO9B, STAT5A,
LGALS9, THEMIS2, TYK2, LCP2, RNF19B, STX11, PLCB2, RPS6KA1, CSK, HLA-E, PPM1M, NCF4, TMC6, GRN, VSIG4, LILRB1, FCER1G, MGAT1, PARVG, CREG1, CORO1A, CMKLR1, CCR1, SASH3, UNC13D,
C1QA, PPP1R18, WAS, SIGLEC1, UNC93B1, IRF5, IL10RA, TBXAS1, RAPGEF1, AOAH, NCF2, SQOR, CTSD, MAPKAPK2, HLA-A, CYBA, RUNX3, ADAM8, GMIP, VAV1, CSF1R, TICAM1, RASAL3, DEF6, DHX58,
CYTH1, TNFRSF14, STXBP2, SLC15A3, TCIRG1, EML3, LRCH4, FGR, MYO1G, TNFRSF1B, CHST11, SIPA1, KLF13, MAN2B1, PIK3CD, C1QC, CD53, CTSB, STK40, CAPZB, LCP1, MYD88, CTSS, SELPLG, C5AR1,
HLA-DRB1, SIRPA, ARPC1B, TNIP1, SH3BP1, PARP12, GRK2, FTL, ARHGAP27, LAPTM5, PRKCD, DOCK2, KCNAB2, LILRB3, RASSF5, DENND1C, GBP2, EHD1, TYMP, ANXA11, WDR81, PILRA, GAK, MAP3K11, TAP1,
ITGAM, CD4, LSP1, PIK3R5, ARHGAP30, ARHGEF1, ARRB2, FURIN, SIGLEC9, LILRB4, VASP, ARHGAP4, CD163, ITGAX, LYN, ABCD1, IL4R, CLCN7, CD14, SHKBP1, ARID5A, OGFR, FBRS, SECTM1, NCKAP1L,
HCLS1, TPP1, SUN2, BCL3, CD86, NRROS, TRAF1, IFI30, EHBP1L1, NPL, EMILIN2, TRPV2, EFHD2, TEP1, RHOG, TNFAIP2, FOLR2, FERMT3, PLEKHO2, AP5B1, C3AR1, ELF4, PSAP, STAT6, LRRC25,
NFKB2, TYROBP, GPSM3, CORO7, CD84, ADCY7, HLA-B, PIK3AP1, CTDSP1, TOM1, CTSZ, ARHGAP45, LILRB2, OSCAR, AMPD3, NUCB1, TRIM25, RIN3, ADA2, AKNA, RELB, FMNL1, NINJ1, SPI1, PLEKHO1
